# PMC10257426-MOL2-17-1041-s007.xlsx-Pathways geneset-HALLMARK KRAS SIGNALING DN

Organism: Homo sapiens
Source: Enrichr library Rummagene signatures
Set type: gene sets mined from supplementary tables of open-access papers
Resource: https://rummagene.com/

Labelled down (205):
CACNG1, HSD11B2, GTF3C5, NUDT11, KRT1, FSHB, SLC6A14, CCNA1, MAGIX, GDNF, GPR19, KCNMB1, MYH7, NPY4R2, SELENOP, NRIP2, LFNG, SLC12A3, CDKAL1, AMBN, FGF22, CLDN8, CD207, SLC5A5, TENM2,
AKR1B15, VPREB1, MAST3, TFAP2B, TCF7L1, CDH16, TCL1A, RYR1, PKP1, YBX2, DCC, SLC16A7, PAX3, NGB, TG, STAG3, P2RX6, SERPINA10, TFCP2L1, SCGB1A1, IFNG, HTR1B, TAS2R4, MX2, TLX1,
NR6A1, CELSR2, BRDT, CALML5, SPTBN2, KRT15, CAMK1D, SPHK2, CCDC106, COL2A1, RYR2, EFHD1, SLC25A23, SNN, KCND1, PRKN, KLHDC8A, RSAD2, SMPX, TENT5C, CKM, GPRC5C, DLK2, MEFV, PTPRJ,
CD80, ZBTB16, PNMT, RIBC2, NTF3, CPEB3, MX1, INSL5, ITIH3, CHST2, CCR8, MTHFR, CLPS, ARHGDIG, ZNF112, KCNE2, HNF1A, BARD1, THNSL2, PTGFR, CHRNG, PROP1, SERPINB2, DTNB, CYP11B2,
ATP4A, GAMT, WNT16, YPEL1, C5, TGM1, GP2, CAPN9, UPK3B, ARPP21, EDN1, NPY4R, GRID2, KCNQ2, SCN10A, BMPR1B, TGFB2, PLAG1, MACROH2A2, CPB1, VPS50, TNNI3, SOX10, CPA2, CD40LG,
NPHS1, GPR3, SPRR3, TFF2, PCDHB1, KRT4, IFI44L, SIDT1, LGALS7, KRT13, MFSD6, EPHA5, CLSTN3, CLDN16, FGGY, NR4A2, PDE6B, CALCA, OXT, EDAR, KLK8, PRODH, IL5, CYP39A1, SLC6A3,
AKR1B10, ABCG4, LGALS7B, ZC2HC1C, TEX15, ASB7, PAX4, COQ8A, ALOX12B, PDCD1, IGFBP2, BTG2, ITGB1BP2, PDK2, SLC38A3, CYP11B1, LYPD3, ABCB11, SKIL, SYNPO, GP1BA, SGK1, P2RY4, ATP6V1B1, EGF,
THRB, KCNN1, ENTPD7, MSH5, TSHB, ACTC1, MYO15A, EDN2, IDUA, NUDT10, FGFR3, MYOT, COPZ2, SHOX2, IL12B, RGS11, SNCB, CACNA1F, SSTR4, KLK7, HTR1D, IRS4, SLC29A3, KRT5, SLC30A3,
CNTFR, KMT2D, ADRA2C, NOS1, FGF16

Study: PMC10257426
